microRNA set: transcription cis-regulatory region binding (GO:0000976)
Species: Mus musculus
Database: miEAA, GO Annotations indirect mature

microRNAs (371):
mmu-let-7a-5p, mmu-let-7b-5p, mmu-miR-101a-3p, mmu-miR-101b-3p, mmu-miR-105, mmu-miR-106a-5p, mmu-miR-106b-5p, mmu-miR-10a-3p, mmu-miR-10a-5p, mmu-miR-10b-5p, mmu-miR-1187, mmu-miR-1192, mmu-miR-1194, mmu-miR-1195, mmu-miR-1197-3p, mmu-miR-1198-5p, mmu-miR-1199-5p, mmu-miR-122-5p, mmu-miR-124-3p, mmu-miR-124-5p, mmu-miR-1251-5p, mmu-miR-125a-3p, mmu-miR-125a-5p, mmu-miR-125b-1-3p, mmu-miR-125b-2-3p,
mmu-miR-125b-5p, mmu-miR-1264-3p, mmu-miR-126a-3p, mmu-miR-126a-5p, mmu-miR-128-3p, mmu-miR-129-1-3p, mmu-miR-129-2-3p, mmu-miR-129-5p, mmu-miR-130a-3p, mmu-miR-130b-3p, mmu-miR-132-3p, mmu-miR-133a-3p, mmu-miR-134-5p, mmu-miR-136-5p, mmu-miR-137-3p, mmu-miR-138-5p, mmu-miR-139-5p, mmu-miR-140-5p, mmu-miR-141-3p, mmu-miR-142a-3p, mmu-miR-143-3p, mmu-miR-144-3p, mmu-miR-145a-5p, mmu-miR-146a-3p, mmu-miR-146a-5p,
mmu-miR-146b-5p, mmu-miR-148a-3p, mmu-miR-148b-3p, mmu-miR-149-5p, mmu-miR-150-5p, mmu-miR-151-5p, mmu-miR-152-3p, mmu-miR-155-5p, mmu-miR-15a-5p, mmu-miR-16-5p, mmu-miR-17-5p, mmu-miR-181a-5p, mmu-miR-181d-5p, mmu-miR-182-5p, mmu-miR-1839-5p, mmu-miR-186-5p, mmu-miR-1894-5p, mmu-miR-1896, mmu-miR-1897-5p, mmu-miR-18a-5p, mmu-miR-190a-5p, mmu-miR-1928, mmu-miR-1929-5p, mmu-miR-1933-3p, mmu-miR-1936,
mmu-miR-194-5p, mmu-miR-1941-3p, mmu-miR-1954, mmu-miR-1955-3p, mmu-miR-1955-5p, mmu-miR-1958, mmu-miR-1960, mmu-miR-1962, mmu-miR-196a-5p, mmu-miR-1971, mmu-miR-1981-5p, mmu-miR-1983, mmu-miR-199a-3p, mmu-miR-19a-3p, mmu-miR-19b-3p, mmu-miR-1a-3p, mmu-miR-1b-5p, mmu-miR-200a-3p, mmu-miR-200b-3p, mmu-miR-200c-3p, mmu-miR-201-5p, mmu-miR-202-3p, mmu-miR-202-5p, mmu-miR-203-3p, mmu-miR-204-5p,
mmu-miR-205-5p, mmu-miR-206-3p, mmu-miR-208a-3p, mmu-miR-20a-5p, mmu-miR-20b-5p, mmu-miR-210-3p, mmu-miR-211-5p, mmu-miR-212-3p, mmu-miR-212-5p, mmu-miR-214-3p, mmu-miR-216a-5p, mmu-miR-216b-5p, mmu-miR-219a-5p, mmu-miR-21a-5p, mmu-miR-22-3p, mmu-miR-221-3p, mmu-miR-222-3p, mmu-miR-223-3p, mmu-miR-224-5p, mmu-miR-23a-3p, mmu-miR-23b-3p, mmu-miR-23b-5p, mmu-miR-24-1-5p, mmu-miR-24-2-5p, mmu-miR-24-3p,
mmu-miR-26a-5p, mmu-miR-26b-5p, mmu-miR-27a-3p, mmu-miR-27a-5p, mmu-miR-27b-3p, mmu-miR-2861, mmu-miR-290a-3p, mmu-miR-290a-5p, mmu-miR-291a-3p, mmu-miR-291b-3p, mmu-miR-292a-5p, mmu-miR-294-3p, mmu-miR-294-5p, mmu-miR-295-3p, mmu-miR-295-5p, mmu-miR-296-3p, mmu-miR-296-5p, mmu-miR-297a-5p, mmu-miR-297b-3p, mmu-miR-297b-5p, mmu-miR-297c-5p, mmu-miR-298-5p, mmu-miR-29a-3p, mmu-miR-29b-1-5p, mmu-miR-29b-3p,
mmu-miR-29c-3p, mmu-miR-301a-3p, mmu-miR-301b-3p, mmu-miR-302a-3p, mmu-miR-302b-3p, mmu-miR-302d-3p, mmu-miR-3064-5p, mmu-miR-3065-5p, mmu-miR-3067-5p, mmu-miR-3072-3p, mmu-miR-3074-1-3p, mmu-miR-3076-5p, mmu-miR-3080-3p, mmu-miR-3082-3p, mmu-miR-3082-5p, mmu-miR-3083-5p, mmu-miR-3085-3p, mmu-miR-3087-3p, mmu-miR-3089-5p, mmu-miR-3090-3p, mmu-miR-3093-5p, mmu-miR-30c-5p, mmu-miR-30e-5p, mmu-miR-31-5p, mmu-miR-3100-3p,
mmu-miR-3102-3p, mmu-miR-3108-5p, mmu-miR-3109-3p, mmu-miR-3110-5p, mmu-miR-320-3p, mmu-miR-323-3p, mmu-miR-324-3p, mmu-miR-326-3p, mmu-miR-327, mmu-miR-329-3p, mmu-miR-33-5p, mmu-miR-330-5p, mmu-miR-335-3p, mmu-miR-338-3p, mmu-miR-339-5p, mmu-miR-340-5p, mmu-miR-342-3p, mmu-miR-343, mmu-miR-344-3p, mmu-miR-344c-3p, mmu-miR-344d-3p, mmu-miR-344e-3p, mmu-miR-344f-3p, mmu-miR-344f-5p, mmu-miR-344g-3p,
mmu-miR-346-5p, mmu-miR-3470a, mmu-miR-3470b, mmu-miR-3473b, mmu-miR-3473c, mmu-miR-3475-3p, mmu-miR-34a-3p, mmu-miR-34a-5p, mmu-miR-34b-3p, mmu-miR-34b-5p, mmu-miR-34c-5p, mmu-miR-351-5p, mmu-miR-3572-3p, mmu-miR-361-5p, mmu-miR-362-3p, mmu-miR-362-5p, mmu-miR-363-3p, mmu-miR-365-3p, mmu-miR-375-3p, mmu-miR-376b-3p, mmu-miR-376c-3p, mmu-miR-377-3p, mmu-miR-380-3p, mmu-miR-3969, mmu-miR-3971,
mmu-miR-410-3p, mmu-miR-412-3p, mmu-miR-425-5p, mmu-miR-431-5p, mmu-miR-434-3p, mmu-miR-449a-5p, mmu-miR-450b-5p, mmu-miR-452-5p, mmu-miR-455-3p, mmu-miR-465a-3p, mmu-miR-465b-3p, mmu-miR-465c-3p, mmu-miR-466a-3p, mmu-miR-466a-5p, mmu-miR-466b-3p, mmu-miR-466b-5p, mmu-miR-466c-3p, mmu-miR-466c-5p, mmu-miR-466d-3p, mmu-miR-466d-5p, mmu-miR-466e-3p, mmu-miR-466e-5p, mmu-miR-466f, mmu-miR-466f-3p, mmu-miR-466h-5p,
mmu-miR-466i-3p, mmu-miR-466i-5p, mmu-miR-466j, mmu-miR-466k, mmu-miR-466l-3p, mmu-miR-466l-5p, mmu-miR-466m-3p, mmu-miR-466m-5p, mmu-miR-466n-3p, mmu-miR-466n-5p, mmu-miR-466o-3p, mmu-miR-466o-5p, mmu-miR-466p-3p, mmu-miR-466p-5p, mmu-miR-466q, mmu-miR-467f, mmu-miR-467g, mmu-miR-470-5p, mmu-miR-485-5p, mmu-miR-490-3p, mmu-miR-490-5p, mmu-miR-491-5p, mmu-miR-493-3p, mmu-miR-494-3p, mmu-miR-495-3p,
mmu-miR-499-5p, mmu-miR-503-5p, mmu-miR-504-5p, mmu-miR-5098, mmu-miR-5101, mmu-miR-5107-5p, mmu-miR-511-3p, mmu-miR-5110, mmu-miR-5112, mmu-miR-5113, mmu-miR-5114, mmu-miR-5119, mmu-miR-5125, mmu-miR-5127, mmu-miR-5133, mmu-miR-5135, mmu-miR-532-5p, mmu-miR-541-5p, mmu-miR-542-3p, mmu-miR-544-3p, mmu-miR-544-5p, mmu-miR-546, mmu-miR-615-3p, mmu-miR-615-5p, mmu-miR-653-5p,
mmu-miR-654-3p, mmu-miR-664-3p, mmu-miR-665-3p, mmu-miR-669a-3-3p, mmu-miR-669a-3p, mmu-miR-669b-5p, mmu-miR-669c-3p, mmu-miR-669e-5p, mmu-miR-669f-3p, mmu-miR-669m-3p, mmu-miR-669m-5p, mmu-miR-669n, mmu-miR-669o-3p, mmu-miR-670-5p, mmu-miR-671-3p, mmu-miR-672-3p, mmu-miR-672-5p, mmu-miR-673-5p, mmu-miR-677-5p, mmu-miR-684, mmu-miR-690, mmu-miR-6901-3p, mmu-miR-692, mmu-miR-6927-3p, mmu-miR-693-3p,
mmu-miR-694, mmu-miR-6940-3p, mmu-miR-6945-3p, mmu-miR-695, mmu-miR-6951-3p, mmu-miR-6951-5p, mmu-miR-7013-3p, mmu-miR-7026-5p, mmu-miR-703, mmu-miR-7035-3p, mmu-miR-7042-3p, mmu-miR-706, mmu-miR-709, mmu-miR-7116-3p, mmu-miR-712-5p, mmu-miR-717, mmu-miR-7217-5p, mmu-miR-7233-3p, mmu-miR-741-3p, mmu-miR-742-3p, mmu-miR-743a-3p, mmu-miR-743b-3p, mmu-miR-7578, mmu-miR-758-3p, mmu-miR-759,
mmu-miR-760-3p, mmu-miR-7648-5p, mmu-miR-7650-3p, mmu-miR-7685-5p, mmu-miR-7a-1-3p, mmu-miR-7a-2-3p, mmu-miR-7a-5p, mmu-miR-7b-5p, mmu-miR-802-5p, mmu-miR-804, mmu-miR-875-3p, mmu-miR-876-5p, mmu-miR-877-5p, mmu-miR-879-5p, mmu-miR-883a-3p, mmu-miR-883a-5p, mmu-miR-883b-3p, mmu-miR-9-5p, mmu-miR-92a-3p, mmu-miR-93-5p, mmu-miR-96-5p
